Organism: Drosophila melanogaster
Source: Alliance of Genome Resources curated wild-type expression

Genes expressed here (68):
- E(spl)mgamma-HLH (Enhancer of split mgamma, helix-loop-helix): (embryonic stage 15, RNA in situ); (embryonic stage 14, RNA in situ); 2 more
- beat-IIa (beaten path IIa): (embryonic stage 15, RNA in situ); (embryonic stage 16, RNA in situ); 2 more
- Lsp1gamma (Larval serum protein 1 gamma): (embryonic stage 16, RNA in situ); (embryonic stage 14, RNA in situ); 2 more
- sick (sickie): (embryonic stage 14, RNA in situ); (embryonic stage 15, RNA in situ); 2 more
- Gfrl (Glial cell line-derived neurotrophic family receptor-like): (embryonic stage 11, in situ reporter) PMID:26053861; (embryonic stage 14, in situ reporter) PMID:26053861; 5 more
- aPKC (atypical protein kinase C): (embryonic stage 13, immunohistochemistry) PMID:10995441; (embryonic stage 12, immunohistochemistry) PMID:10995441; 1 more
- Dr (Drop): (embryonic stage 13, RNA in situ); (embryonic stage 15, RNA in situ); 2 more
- sc (scute): (embryonic stage 13, RNA in situ); (embryonic stage 12, protein expression) PMID:7600969; 5 more
- Sdc (Syndecan): (embryonic stage 16, RNA in situ); (embryonic stage 13, RNA in situ); 2 more
- CG10479 (uncharacterized protein): (embryonic stage 16, RNA in situ); (embryonic stage 15, RNA in situ); 2 more
- Optix (optix): (embryonic stage, RNA in situ) PMID:10381573
- Idgf4 (Imaginal disc growth factor 4): (embryonic stage 15, RNA in situ); (embryonic stage 16, RNA in situ); 2 more
- sprt (sprite): (embryonic stage 16, RNA in situ); (embryonic stage 15, RNA in situ); 2 more
- scrib (scribble): (embryonic stage 15, RNA in situ); (embryonic stage 13, RNA in situ); 2 more
- neur (neuralized): (embryonic stage 15, RNA in situ); (embryonic stage 14, RNA in situ); 2 more
- GEFmeso (Guanine nucleotide exchange factor in mesoderm): (embryonic stage 16, RNA in situ); (embryonic stage 14, RNA in situ); 2 more
- fkh (fork head): (embryonic stage 15, in situ reporter) PMID:26053861; (embryonic stage 14, in situ reporter) PMID:26053861; 7 more
- Syn1 (Syntrophin-like 1): (embryonic stage 13, RNA in situ) PMID:15161095; (embryonic stage 14, RNA in situ) PMID:15161095
- Ocho (ocho): (embryonic stage 14, RNA in situ); (embryonic stage 16, RNA in situ); 2 more
- CG12239 (uncharacterized protein): (embryonic stage 16, RNA in situ); (embryonic stage 14, RNA in situ); 2 more
- tal-1A (tarsal-less 1A): (embryonic stage 14, RNA in situ); (embryonic stage 13, RNA in situ); 2 more
- SP1173 (SP1173): (embryonic stage 13, RNA in situ); (embryonic stage 15, RNA in situ); 2 more
- CG4476 (uncharacterized protein): (embryonic stage 14, RNA in situ); (embryonic stage 15, RNA in situ); 2 more
- rau (rau): (embryonic stage 16, RNA in situ); (embryonic stage 14, RNA in situ); 2 more
- l(1)sc (lethal of scute): (embryonic stage 16, RNA in situ); (embryonic stage, RNA in situ) PMID:3607875; 3 more
- CG5849 (uncharacterized protein): (embryonic stage 14, RNA in situ); (embryonic stage 15, RNA in situ); 2 more
- Ets65A (Ets at 65A): (embryonic stage 15, RNA in situ); (embryonic stage 16, RNA in situ); 2 more
- Pvf2 (PDGF- and VEGF-related factor 2): (embryonic stage 15, RNA in situ); (embryonic stage 13, RNA in situ); 2 more
- dmrt99B (doublesex-Mab related 99B): (embryonic stage 16, RNA in situ); (embryonic stage 14, RNA in situ); 2 more
- Delta (delta): (embryonic stage 13, RNA in situ) PMID:2128477; (dorsal closure stage, RNA in situ) PMID:2128477; 5 more
- btsz (bitesize): (embryonic stage 14, RNA in situ); (embryonic stage 16, RNA in situ); 2 more
- CG11696 (uncharacterized protein): (embryonic stage 13, RNA in situ); (embryonic stage 14, RNA in situ); 2 more
- Sulf1 (Sulfated): (embryonic stage 16, RNA in situ); (embryonic stage 14, RNA in situ); 2 more
- E(spl)m8-HLH (Enhancer of split m8, helix-loop-helix): (embryonic stage 15, RNA in situ); (embryonic stage 16, RNA in situ); 2 more
- kn (knot): (embryonic stage 14, RNA in situ); (embryonic stage 15, RNA in situ); 2 more
- AP-2alpha (Adaptor Protein complex 2, alpha subunit): (embryonic stage, western) PMID:9285813
- drl (derailed): (embryonic stage 15, RNA in situ); (embryonic stage 16, RNA in situ); 2 more
- Traf4 (TNF-receptor-associated factor 4): (embryonic stage 16, RNA in situ); (embryonic stage 14, RNA in situ); 2 more
- phyl (phyllopod): (embryonic stage 16, RNA in situ); (embryonic stage 13, RNA in situ); 2 more
- kon (kon-tiki): (embryonic stage 16, RNA in situ); (embryonic stage 15, RNA in situ); 2 more
- gcl (germ cell-less): (embryonic stage 14, RNA in situ); (embryonic stage 15, RNA in situ); 2 more
- twi (twist): (embryonic stage 17, in situ reporter) PMID:26053861; (embryonic stage 14, in situ reporter) PMID:26053861; 3 more
- tal-AA (tarsal-less AA): (embryonic stage 13, RNA in situ); (embryonic stage 16, RNA in situ); 2 more
- E(spl)mdelta-HLH (Enhancer of split mdelta, helix-loop-helix): (embryonic stage 14, RNA in situ); (embryonic stage 13, RNA in situ); 2 more
- Mipp1 (Multiple inositol polyphosphate phosphatase 1): (embryonic stage 15, RNA in situ); (embryonic stage 16, RNA in situ); 2 more
- trbl (tribbles): (embryonic stage 14, RNA in situ); (embryonic stage 15, RNA in situ); 2 more
- dysf (dysfusion): (embryonic stage 12, RNA in situ) PMID:11404084; (embryonic stage 15, RNA in situ) PMID:11404084; 5 more
- tup (tailup): (embryonic stage 15, RNA in situ); (embryonic stage 16, RNA in situ); 2 more
- CG1698 (uncharacterized protein): (embryonic stage 14, RNA in situ); (embryonic stage 13, RNA in situ); 2 more
- CG15522 (uncharacterized protein): (embryonic stage 14, RNA in situ); (embryonic stage 13, RNA in situ); 2 more
- so (sine oculis): (embryonic stage 16, RNA in situ); (embryonic stage 15, RNA in situ); 2 more
- bib (big brain): (embryonic stage 13, RNA in situ); (embryonic stage 14, RNA in situ); 2 more
- tal-2A (tarsal-less 2A): (embryonic stage 13, RNA in situ); (embryonic stage 16, RNA in situ); 2 more
- Fer1 (48 related 1): (embryonic stage 15, RNA in situ); (embryonic stage 14, RNA in situ); 2 more
- onecut (onecut): (embryonic stage 15, RNA in situ); (embryonic stage 13, RNA in situ); 2 more
- Gsc (Goosecoid): (embryonic stage 15, RNA in situ); (embryonic stage 17, in situ reporter) PMID:26053861; 11 more
- Sarm (Sterile alpha and Armadillo motif): (embryonic stage 16, RNA in situ); (embryonic stage 13, RNA in situ); 2 more
- ase (asense): (embryonic stage 13, RNA in situ); (embryonic stage 16, RNA in situ); 2 more
- retn (retained): (embryonic stage 14, RNA in situ); (embryonic stage 13, RNA in situ); 2 more
- Fmo-2 (Flavin-containing monooxygenase 2): (embryonic stage 13, RNA in situ); (embryonic stage 15, RNA in situ); 2 more
- ImpE2 (Ecdysone-inducible gene E2): (embryonic stage 16, RNA in situ); (embryonic stage 15, RNA in situ); 2 more
- dimm (dimmed): (embryonic stage 17, immunohistochemistry) PMID:18365028; (larval stage, immunohistochemistry) PMID:18365028; 2 more
- ab (abrupt): (embryonic stage, protein expression) PMID:7498790; (embryonic stage, immunohistochemistry) PMID:7498790; 6 more
- Prdm13 (PR/SET domain 13): (embryonic stage 16, RNA in situ); (embryonic stage 15, RNA in situ); 2 more
- tal-3A (tarsal-less 3A): (embryonic stage 14, RNA in situ); (embryonic stage 13, RNA in situ); 2 more
- ac (achaete): (embryonic stage 13, RNA in situ); (embryonic stage 14, RNA in situ); 3 more
- rl (rolled): (embryonic stage 11, immunohistochemistry) PMID:15385159
- pxb (pxb): (embryonic stage 14, RNA in situ); (embryonic stage 13, RNA in situ); 2 more

Further genes annotated to more specific terms (6):
Ret, amon, Shark, S, crb, dmrt93B

Structure: embryonic stomatogastric nervous system
The stomatogastric system of the embryo.
Identifier: FBbt:00001069
Parent terms: is a stomatogastric nervous system; part of presumptive embryonic/larval central nervous system
Child terms with annotated genes: precursor cell of the stomatogastric nervous system (11); embryonic frontal ganglion (8); embryonic hypocerebral ganglion (7); embryonic proventricular ganglion (2)
